Organism: Homo sapiens
Source: Harmonizome dataset DisGeNET Gene-Disease Associations
Set type: disease
Association: gene-disease associations curated from genetic association studies
Measurement: genetic association by data aggregation from genome-wide association and other genetic association studies

Genes (429):
GNB3, DPP9, ASPA, PDE4B, LTBP4, GRM5, SEMA3E, SLC25A24, BARX1, FCSK, SLC25A4, ORC6, NSD2, MLXIPL, XRCC1, PTGS1, SH2B1, GABRB2, ZC3HAV1, FGF12, CLOCK, TYMS, F2RL1, SFTPC, FAP,
CLDN3, DKK4, POSTN, CDC6, ATRX, ATP7A, STAC3, LRP5, NRXN1, SYT1, AP3B2, KMT2A, ERMARD, MLH1, FAM13A, LETM1, SLC52A1, TAC1, WNK1, KAT6B, MCEE, LEP, MAP2K2, ADAMTS2, IL18R1,
SLC5A7, ARFGEF2, MAP2K1, CAMTA1, DDC, SLCO6A1, RAD21, CTBP1, TFF1, CTHRC1, RETREG1, STAG1, NR5A2, AFF4, IL6, BSND, SLC18A3, ACE, ATAD1, CNTNAP2, CCK, CSPP1, CNTNAP1, GTF2I, HSPB2,
CLDN1, FLG, S100A8, SNRK, GABRA6, KIAA0586, ADRB2, IL22, PGM3, FUT3, NFE2L2, DKK1, DDOST, BEST3, GEMIN4, SLC2A10, MAML3, TMTC3, LBR, WASHC5, ATP2A3, ELN, TP63, NGF, RREB1,
ZNF569, SNRPB, GLRA1, CAPN14, RPL10, TP53, SLC4A7, SLC67A1, EGF, FOXP1, RERE, HSPA4, SLPI, COL3A1, ARID2, PUF60, RBM43, MT-CO1, KCNA2, MAD1L1, PPM1D, FBXL4, RFC2, COG7, CHAT,
GIP, SCN9A, HIVEP2, POLG2, PPY, GRM8, CPLX1, TOP2B, NES, COL13A1, MMP1, RAI1, TYMP, IL1B, GSTK1, APOA4, EXT2, TNFRSF1A, IL23A, LONP1, ADAR, RNF125, CPSF4, ALDH18A1, GABRG2,
MT-CO2, TAL1, KIF1A, GABRD, SLC46A1, MAP3K7, PELI1, AGR2, CHAMP1, PSPH, SLC13A5, NECAP1, CAV1, RHBDF2, RNASE2, DSP, BTN2A1, SALL1, NT5E, CACNA1B, MMP12, TRIM21, PYCR1, TSC2, TCF4,
MYO9A, ORC4, NPNT, COMT, ADNP, NPHS1, LCN1, HRAS, PAK1, GLRB, CA1, GNE, AGRN, EGFR, AFF3, EBF3, KAT6A, KLHL7, CLIP2, MECP2, CTSW, TWNK, EIF6, CDKL5, ORC1,
NEXMIF, PORCN, ELP1, VAMP1, NIPBL, FBN1, PIGA, SLC6A5, MCF2L2, MEIS2, ERCC2, SPARC, SHROOM4, SDK1, RTEL1, PCGF2, ABCA3, FOXF1, TRIP4, SFTPA2, FOS, AMER1, MMP3, ASCL1, HTR2A,
ARVCF, OCRL, NTNG1, CLTC, PARS2, ATP6V1A, DPYD, CCDC22, KRAS, RO60, TFAP2A, RAF1, FGFRL1, PTPN11, TRMT10C, ABAT, ADAMTS17, FLCN, MUC5B, MRPS34, CYP2C19, SETD5, GATA6, GABPA, NEDD4L,
ARV1, HLA-DRB1, CCDC47, EBI3, SLC1A2, CALR, DHCR7, TBC1D24, ZSWIM6, PTGS2, CCN1, KCNB1, ASCC1, CYP3A4, CHD7, VEGFA, ASXL1, NPDC1, HCN1, SNAP25, CCN2, TRPV1, GAST, TFF3, ATP12A,
IL1RN, REM1, TFF2, AARS1, SSR4, FLT1, DEAF1, NALCN, IQSEC2, MT-ATP6, MID1, PIEZO1, HNRNPH2, YWHAG, FLNA, RASL12, CDX1, ATXN2, GSTT2, NUP62, PIK3CA, FOXP3, TBX4, WWOX, ARNT2,
CLDN7, CAMK2B, GRIN2D, SZT2, APOB, SKI, CRNN, LIMK1, PHOX2B, SFTPA1, IGFBP2, KRT7, GP1BB, CACNA1A, EFNB2, TRAK1, PACS1, SAFB, CCL26, STN1, KLHL26, TERT, PIGN, BAZ1B, RRM2B,
TBX1, GABBR2, PRKCSH, IRF5, HSPB3, TBL2, FMR1, TLR4, SYT2, TSPYL1, PERP, TECPR2, ECI1, RET, ISLR2, POU5F1, HIF1AN, MGMT, SHANK3, PRDM6, ACTL6B, ATP4A, KCNAB2, CLCN4, NUS1,
SLC9A6, HIRA, FOXG1, POGZ, CCR6, FOXP2, UFD1, SLC25A1, PARN, CYFIP2, STXBP1, NONO, MDM2, SAMD9, MED12, SMC3, SCNN1D, SCN8A, LAMA2, DNM1, CCND1, MSR1, HSPB1, SMG9, ARF1,
CYLD, SOX5, BRAF, SLC6A3, IL18, SCLY, SOX2, TNF, ATP11A, FARSB, CNKSR2, IGF1R, IL1A, PHGDH, SYNGAP1, SON, SMC1A, GTF2IRD1, MYMK, POLG, CDX2, P4HB, GPHN, DHDDS, NUP214,
PPP3CA, HDAC8, NTM, ARL2BP, JMJD1C, SERPING1, PRDM16, SEC24C, SYNJ1, NR1I2, KIAA0319L, P2RX7, EEF1A2, TWIST1, PTH, ATN1, SLC35A2, UBA5, FLII, ANO10, TRPV4, SCN3A, SEC63, RAB5B, JUN,
NTRK2, MAGEL2, CXCL8, MAP1B

Gene list: Gastroesophageal Reflux Disease
Retrograde flow of gastric juice (GASTRIC ACID) and/or duodenal contents (BILE ACIDS; PANCREATIC JUICE) into the distal ESOPHAGUS, commonly due to incompetence of the LOWER ESOPHAGEAL SPHINCTER. (Experimental Factor Ontology, EFO_0003948)
Link: https://www.disgenet.org/browser/0/1/0/C0017168
